Organism: Homo sapiens
Source: Harmonizome dataset GeneRIF Biological Term Annotations
Set type: biological term
Association: gene-biological term associations from literature-supported statements describing functions of genes
Measurement: association by literature curation

Genes (716):
ATG7, KLK11, SGK3, SSBP2, SLC9A8, RHO, FTO, HLA-B, ETS1, IFRD2, BRCA1, DNMT3A, CFTR, IFNK, CACNA1H, NOS3, ALPP, AQP2, IHH, CALCA, SLITRK1, LYN, IGF1R, RNF144B, INHBA,
NTRK2, GCK, ORC4, MSTN, CHGB, HTT, TF, PHB2, MIR182, OCLN, DNMT1, AQP4, CYP17A1, AGER, CARM1, GRB2, TET1, PDE5A, MAPK1, APPL2, PEX16, ATF6, MYH9, LPL, HSPA8,
PRKN, KCNJ11, DSPP, DAXX, KCNH2, CCNB1, CCKBR, S100A12, HRAS, SPHK1, TBP, MUC5AC, BDNF, FADS1, ABCC4, COMT, MIR142, UBD, MSH2, E2F1, CRELD1, SOD2, GSTT1, NOTCH1, RMRP,
CASP3, GANAB, THBD, TLE1, CYB561D2, CHD8, CHKA, SOX9, TP53, BRAF, CIITA, OLFM3, SMARCB1, EPHB4, ATR, PRDX5, GHRL, MEST, DRD4, AZGP1, ANTXR1, SCD, IL24, DEFT1P, NPC1L1,
ORM2, PAX8, UPF1, ABCB1, PPFIBP1, ATP7A, ATM, MX1, SOCS3, GSK3B, TP63, NHERF2, VKORC1, PAPPA, CDKN1A, ZBTB2, GPX1, IGHV3-69-1, SGO2, MT-ND1, PROCR, SLC26A3, LIN28A, TNFAIP3, NF1,
IL1RN, CYP1B1, REN, AGTR1, BMPR2, LEPR, VCP, P2RY2, TLR2, NR3C2, USP17L9P, ZBP1, KHSRP, MTOR, ELAVL1, GSTT2B, IAPP, CXCL3, SMAD7, TMPRSS6, PRC1, BIRC5, TDP1, AR, AMH,
DEFB4A, MEPE, MSLN, UTS2, GIP, TNF, LEP, NRAS, FOXF1, MTHFR, CYP1A1, SUV39H1, GDF15, RNASEL, CXCR4, FLNB, MMP26, IFNL2, TMPRSS2, CNTNAP2, MITF, S100A8, MYT1L, PSMD10, PKD1,
POU5F1P4, ATP6V1H, ADIPOQ, MYP3, BRCA2, CRY1, ATXN2, PAX6, AKR1B10, GBA1, NUMA1, GRM3, TGFB1, MMP12, S100A2, C9orf72, S100A13, BCR, F2, PLAU, USP11, MECOM, KL, PTMA, MIR150,
VPS13B, BACE1, CSTB, FGFR3, HTR2C, BDKRB2, TP73, AHSG, MEFV, TPM2, GNAQ, TARDBP, TOR1A, CAV1, PKN1, PTGES, KCNQ1, CYBA, ACKR3, HSP90AA1, PHB1, AURKA, AKT2, FLT4, CCL2,
NKX2-1, MIR211, DEFA4, PIK3C3, ADCYAP1, PSME3, CHD7, GUCY2C, ALK, PPARGC1A, LHX4, VAMP3, NIN, NPM1, KCNK1, CTNNB1, SLC16A1, TNNI3, CYP3A5, HTR1A, KIR2DL4, SON, RFX6, FCER1A, PGK1,
ERBB2, F5, PRPF31, SLC16A7, TGFB3, BMAL1, WT1, PSEN1, ANXA2, RBCK1, CCL13, EDN1, PRKCD, RBFOX2, PIN1, SLC3A1, CCL5, MIF, SSTR3, IL6, HIRA, SYNM, PIK3CA, CAPN10, DPYSL5,
TPM3, GHSR, WDR1, DYNLRB1, CCN2, CDH3, UBQLN2, ZEB2, GBA2, BTD, CDC42, SHH, SLC5A5, NR4A2, CTSW, ITGB1, BTN2A1, ADAMTS18, VSX1, MAPK3, KLRK1, SLC6A5, GRIP1, TERT, TRPV4,
TMCO1, GABRB2, DEFB103B, VEGFC, RHD, APP, CTSB, AIFM1, ESR2, CYP3A4, MAPK9, SLC9A3, CADM1, PLCD4, CDKN1B, NPPB, ALPL, CRTC1, APTX, NPPA, LHCGR, YPEL3, MMP7, NUTM1, GOLM1,
IL10, FEZ1, IL2, L1CAM, ACE, SREBF1, SLC7A5, EGFR, BRAP, IL13RA1, RASA1, CXCL12, ANO1, DRD2, NFKB1, HBB, GNRHR, HLA-E, HTN3, BGLAP, ITPR1, ST6GAL1, CDH5, MIR27A, SERPINE1,
MIR200B, VDR, ACKR2, RPA1, OPN4, EPHA7, GPR39, WWOX, F11, BTBD9, PDE4D, SLC19A2, PRNP, CABIN1, SERPINA1, HMOX1, IL2RG, PRDM9, NUPR1, SRC, APOB, OPRL1, UCP2, IRF7, BACE2,
CTLA4, MAP1LC3A, KMT2A, EIF2AK2, AKR1C3, BCL2, ADAM9, RAPGEF1, RAC1, KRAS, PROC, APOBEC3G, SUDS3, PNMT, MRE11, CDH1, BECN1, LGMN, CGB3, TRPM4, ADAM12, EZH2, DNMBP, LRRFIP2, RPS19BP1,
NOG, CYP2D6, POLB, PPARG, GH1, SREK1, FGFR1, CYLD, PTX3, KPNB1, TRAF4, TRIM24, FASLG, PTPN2, CLU, ACADVL, CTU2, RETN, TRPC6, MECP2, IL2RA, NOD2, PLG, GHRHR, LIPG,
FLG, CHRNA4, ICAM1, KITLG, RPL13A, VWF, CREM, POU5F1, HSPE1, SLC6A3, BSND, TGM1, CHRNA5, PALB2, EZR, SLC6A19, ALDH5A1, NAA35, LMNB1, MKI67, MYC, ERCC1, GFAP, CHRM3, RELN,
TNIP1, CCR5, DMD, MET, FYN, MDM2, SQSTM1, TAGAP, PTGS2, GJB2, IFNL3, LIPC, SKP2, ADH7, DBH, MLH1, MYH6, TRPC4, RAC2, F10, MOG, STX6, SLC38A9, TBX5, RHOBTB2,
CA9, VLDLR, IFNB1, G3BP1, CYP2A6, FGFR2, LGR5, CD200, DHX36, IL1A, HK2, PDK1, APEX1, SLC16A4, SLC30A8, FOXP2, P2RX7, ITLN1, TOP2A, ATRX, HERC2, SOD1, SLC6A4, CASR, LPA,
JAK2, BAX, PEA15, ARVCF, TNFSF11, MAPRE1, CRYAA, TLR4, SIRT1, FGF13, OLIG3, CACNA1A, GAA, PKD2, FADD, FAM86B2, FLT3, AKT1, TENM4, TNNT1, SSTR1, KISS1R, ELOVL5, CREB1, NOS1,
ALAS2, AIRE, IL11RA, PLA2G2A, ORM1, ABCA7, APC, KCNK18, SLC22A4, ASAH1, QPCT, SIAH2, FAH, PLTP, IGF1, SELPLG, APOM, IL1B, PPBP, VIP, SPTAN1, SLC2A1, SEMA3A, HFE, COP1,
GALC, CCN3, CNOT3, ADRB3, ZNF652, FSCN1, SLC26A4, SNAI2, RBPJ, AGT, IKBKB, SULT2B1, PRPS1, HLA-DQB1, POLDIP3, MICA, CACNA1C, TNC, VCAM1, IL1R1, INSIG2, SPP1, S100A7, ATP13A2, ACHE,
GRM1, EPOR, GSTP1, HLA-DRB1, SNCA, STAT1, FOXC1, CAPN3, TRPV6, HLA-A, GFI1B, EFNB2, EPHX1, IL18, SLC22A5, AGRN, UBXN1, STAT6, LAMP3, ASF1A, EEF1A1, MBNL1, SMOX, TNFRSF11B, FOXO1,
SETDB1, COL10A1, UBN1, PON1, MPO, GPR119, CETP, RHOA, CAMK4, LRP8, IGKC, CLEC16A, LTF, APOE, ANG, ALDH2, PTCH1, CYP21A2, TGFBR2, RPL7, LCN2, SCTR, PKM, CXCL2, FOXO3,
FDX2, COL23A1, PCSK9, ATP7B, CD83, ADAM10, STS, TPMT, GPER1, ESR1, CD14, KIT, MMP9, CXCL11, COL2A1, POTEB, SYK, USP17L2, SP1, DFFB, VEGFA, LYZ, NAMPT, GJA1, MIR21,
GNG7, WNT1, RPA2, TRPC1, RB1, ATXN10, FLOT1, IRF1, MTTP, ADAM17, CSF1R, LIMK1, CNTRL, GUCY2D, CD79A, PIGR, TGFBI, POR, ACTN3, GATA2, MT-TL1, S100A9, DPYD, TGM2, BDKRB1,
GADD45G, PPARA, MIR145, CHGA, CASP8, TNRC6A, GSTM1, AKR1B1, CRP, SIL1, IDH2, IGFBP3, ADRB2, RXRA, SERPINI1, GJA5, PNPLA3, MIR146A, AGK, INSR, MAML2, ADH1B, CDKN2A, NLRP7, TERC,
SERPING1, ADAP1, GALK1, SNAI1, ANXA5, CYP2A13, MERTK, CAMK2A, TTR, FADS2, PPARGC1B, KIR2DS3, IL4, B3GAT1, IFNA1, CXCL8

Gene list: being
